# Quebec platelet disorder ORPHA:220436

Organism: Homo sapiens
Source: Enrichr library Orphanet Augmented 2021
Set type: genes associated with a disease
Resource: http://www.orphadata.org/

Genes (101):
- TGFBI (transforming growth factor beta induced)
- S100A2 (S100 calcium binding protein A2)
- CXCL3 (C-X-C motif chemokine ligand 3)
- IL6 (interleukin 6)
- PROCR (protein C receptor)
- EMP1 (epithelial membrane protein 1)
- FOSL1 (FOS like 1, AP-1 transcription factor subunit)
- SERPINH1 (serpin family H member 1)
- LAMC2 (laminin subunit gamma 2)
- ANXA1 (annexin A1)
- LGALS1 (galectin 1)
- MMP19 (matrix metallopeptidase 19)
- CCN2 (cellular communication network factor 2)
- TM4SF1 (transmembrane 4 L six family member 1)
- INHBA (inhibin subunit beta A)
- CAVIN3 (caveolae associated protein 3)
- TP53I3 (tumor protein p53 inducible protein 3)
- ADAM9 (ADAM metallopeptidase domain 9)
- CDCP1 (CUB domain containing protein 1)
- TAX1BP3 (Tax1 binding protein 3)
- ETV5 (ETS variant transcription factor 5)
- RPSAP52 (ribosomal protein SA pseudogene 52)
- SRPX (sushi repeat containing protein X-linked)
- RAB7B (RAB7B, member RAS oncogene family)
- PLAU (plasminogen activator, urokinase)
- IGFBP6 (insulin like growth factor binding protein 6)
- TRIP10 (thyroid hormone receptor interactor 10)
- NECTIN2 (nectin cell adhesion molecule 2)
- STEAP3 (STEAP3 metalloreductase)
- SERPINB7 (serpin family B member 7)
- SERPINE1 (serpin family E member 1)
- MRC2 (mannose receptor C-type 2)
- TPM4 (tropomyosin 4)
- MMP2 (matrix metallopeptidase 2)
- C10orf55 (chromosome 10 putative open reading frame 55)
- FOXL1 (forkhead box L1)
- TNFRSF12A (TNF receptor superfamily member 12A)
- LIF (LIF interleukin 6 family cytokine)
- EHD2 (EH domain containing 2)
- TUBB6 (tubulin beta 6 class V)
- CAV1 (caveolin 1)
- CD109 (CD109 molecule)
- IER3 (immediate early response 3)
- HBEGF (heparin binding EGF like growth factor)
- LMNA (lamin A/C)
- AXL (AXL receptor tyrosine kinase)
- ARSI (arylsulfatase family member I)
- LOXL2 (lysyl oxidase like 2)
- ANXA2 (annexin A2)
- PLAUR (plasminogen activator, urokinase receptor)
- ITGA5 (integrin subunit alpha 5)
- MMP1 (matrix metallopeptidase 1)
- HSPG2 (heparan sulfate proteoglycan 2)
- KIRREL1 (kirre like nephrin family adhesion molecule 1)
- ANXA2P2 (annexin A2 pseudogene 2)
- PLAT (plasminogen activator, tissue type)
- CXCL1 (C-X-C motif chemokine ligand 1)
- PXDC1 (PX domain containing 1)
- ARHGAP23 (Rho GTPase activating protein 23)
- EPHA2 (EPH receptor A2)
- PHLDA2 (pleckstrin homology like domain family A member 2)
- TFPI2 (tissue factor pathway inhibitor 2)
- SHC1 (SHC adaptor protein 1)
- A4GALT (alpha 1,4-galactosyltransferase (P1PK blood group))
- LTBP2 (latent transforming growth factor beta binding protein 2)
- SDC4 (syndecan 4)
- MYOF (myoferlin)
- TIMP1 (TIMP metallopeptidase inhibitor 1)
- CCN1 (cellular communication network factor 1)
- TPBG (trophoblast glycoprotein)
- APCDD1L (APC down-regulated 1 like)
- MMP14 (matrix metallopeptidase 14)
- HRH1 (histamine receptor H1)
- SHB (SH2 domain containing adaptor protein B)
- PDLIM4 (PDZ and LIM domain 4)
- QSOX1 (quiescin sulfhydryl oxidase 1)
- PTX3 (pentraxin 3)
- S100A16 (S100 calcium binding protein A16)
- F3 (coagulation factor III, tissue factor)
- SRPX2 (sushi repeat containing protein X-linked 2)
- ECM1 (extracellular matrix protein 1)
- ITGB1 (integrin subunit beta 1)
- KRT7 (keratin 7)
- TMEM51 (transmembrane protein 51)
- IL1A (interleukin 1 alpha)
- NIBAN2 (niban apoptosis regulator 2)
- S100A3 (S100 calcium binding protein A3)
- BCAR3 (BCAR3 adaptor protein, NSP family member)
- CD151 (CD151 molecule (Raph blood group))
- BMP1 (bone morphogenetic protein 1)
- JAG1 (jagged canonical Notch ligand 1)
- CD63 (CD63 molecule)
- CST6 (cystatin E/M)
- FSCN1 (fascin actin-bundling protein 1)
- TRIP6 (thyroid hormone receptor interactor 6)
- LAMB3 (laminin subunit beta 3)
- CAVIN1 (caveolae associated protein 1)
- RND3 (Rho family GTPase 3)
- PHLDA1 (pleckstrin homology like domain family A member 1)
- PLIN3 (perilipin 3)
- ITGA3 (integrin subunit alpha 3)
